Organism: Danio rerio
Source: ZFIN single-gene phenotypes, by affected structure or process
Aspect: biological process

Genes whose perturbation gives this phenotype (14):
- fxn (frataxin): (decreased process quality) WT + MO1-fxn ZDB-PUB-250109-59
- fto (FTO alpha-ketoglutarate dependent dioxygenase): (disrupted) AB/TL + MO1-fto ZDB-PUB-140415-24
- casp9 (caspase 9, apoptosis-related cysteine peptidase): (decreased process quality) WT + MO1-casp9 ZDB-PUB-120409-12
- cnnm2a (cyclin and CBS domain divalent metal cation transport mediator 2a): (decreased efficacy) cnnm2a<sa14149/sa14149> ZDB-PUB-201002-190; (decreased efficacy) cnnm2a<sa14149/+> ZDB-PUB-201002-190
- upk3b (uroplakin 3b): (decreased process quality) y1Tg + MO1-upk3b ZDB-PUB-120807-17; (decreased process quality) WT + MO1-upk3b ZDB-PUB-120807-17
- bbs9 (Bardet-Biedl syndrome 9): (disrupted) WT + MO4-bbs9 ZDB-PUB-150306-2
- gldc (glycine decarboxylase): (decreased process quality) WT + MO1-gldc + MO2-gldc ZDB-PUB-221224-9
- nostrin (nitric oxide synthase trafficking): (disrupted) li1Tg + MO4-nostrin ZDB-PUB-130904-20; (disrupted) lri500Tg + MO4-nostrin ZDB-PUB-130904-20
- shroom3 (shroom family member 3): (disrupted) WT + MO2-shroom3 + MO4-tp53 ZDB-PUB-190911-17
- osr1 (odd-skipped related transcription factor 1): (decreased process quality) osr1<zf3911/zf3911>; zf3912Tg ZDB-PUB-221115-26
- tmem260 (transmembrane protein 260): (disrupted) WT + MO1-tmem260 ZDB-PUB-170321-3
- ocrl (OCRL inositol polyphosphate-5-phosphatase): (disrupted) WT + MO2-ocrl ZDB-PUB-120612-1
- kcnq1.1 (potassium voltage-gated channel subfamily Q member 1, tandem duplicate 1): (decreased process quality) zf237Tg + MO1-kcnq1.1 (AB) ZDB-PUB-110921-37
- sim1a (SIM bHLH transcription factor 1a): (decreased process quality) TU + MO1-sim1a ZDB-PUB-141230-12

Further genes annotated to more specific terms (48):
- anln (anillin, actin binding protein)
- apol1 (apolipoprotein L1)
- atp5if1a (ATP synthase inhibitory factor subunit 1a)
- camk2g1 (calcium/calmodulin dependent protein kinase II gamma 1)
- cd2ap (CD2 associated protein)
- cfl1 (cofilin 1)
- cldn5a (claudin 5a)
- col4a3 (collagen, type IV, alpha 3)
- col4a4 (collagen, type IV, alpha 4)
- crb2b (crumbs cell polarity complex component 2b)
- ctnnb1 (catenin beta 1)
- dnm2b (dynamin 2b)
- emp2 (epithelial membrane protein 2)
- farp1 (FERM, ARH/RhoGEF and pleckstrin domain protein 1)
- glcci1a (glucocorticoid induced 1a)
- inf2 (inverted formin 2)
- iqgap2 (IQ motif containing GTPase activating protein 2)
- kirrel1b (kirre like nephrin family adhesion molecule 1b)
- kirrel2 (kirre like nephrin family adhesion molecule 2)
- kmo (kynurenine 3-monooxygenase)
- myh9a (myosin, heavy chain 9a, non-muscle)
- myo1ca (myosin Ic, paralog a)
- myo1cb (myosin Ic, paralog b)
- noto (notochord homeobox)
- nphs1 (NPHS1 adhesion molecule, nephrin)
- nphs2 (NPHS2 stomatin family member, podocin)
- npnta (nephronectin a)
- nup133 (nucleoporin 133)
- ofd1 (OFD1 centriole and centriolar satellite protein)
- osbpl7 (oxysterol binding protein-like 7)
- p4htmb (prolyl 4-hydroxylase, transmembrane b)
- prkceb (protein kinase C, epsilon b)
- rabgef1 (RAB guanine nucleotide exchange factor (GEF) 1)
- ralgps1 (Ral GEF with PH domain and SH3 binding motif 1)
- rapgef2b (Rap guanine nucleotide exchange factor 2b)
- schip1 (schwannomin interacting protein 1)
- septin15 (septin 15)
- shank3b (SH3 and multiple ankyrin repeat domains 3b)
- slc43a1a (solute carrier family 43 member 1a)
- sulf1 (sulfatase 1)
- sulf2a (sulfatase 2a)
- sulf2b (sulfatase 2b)
- tbc1d8b (TBC1 domain family member 8B)
- tmem234 (transmembrane protein 234)
- tyro3 (TYRO3 protein tyrosine kinase)
- vegfaa (vascular endothelial growth factor Aa)
- vhl (von Hippel-Lindau tumor suppressor)
- wt1a (WT1 transcription factor a)

Phenotype: renal filtration
A renal system process in which fluid circulating through the body is filtered through a barrier system.
Identifier: GO:0097205
Parent terms: is a renal system process
Child terms with annotated genes: glomerular filtration (49)
